# FOXO1::ELF1

Organism: Homo sapiens
Source: Harmonizome dataset JASPAR Predicted Human Transcription Factor Targets 2025
Set type: transcription factor
Association: target gene-transcription factor associations predicted using known transcription factor binding site motifs
Measurement: association by computational motif search

Genes (2500):
NME8, H4C15, SLC39A13-AS1, H3C7, BTN2A2, SPRING1, SULT1C4, ALDOB, KRTAP4-3, RNFT2, CD5, TYRO3, FAM111A, DMTF1, TRIM26, SLC16A9, OR1L8, SUMO4, BRDT, CDH24, STOML3, RNASE3, CEACAM21, SLAMF8, HECTD2,
FA2H, SLC38A3, PLEKHA3, MPG, TNN, EIF3D, H2AL3, GYPE, ISY1-RAB43, CCDC70, SLC38A5, CD200R1, REP15, MMP12, KRTAP2-3, CLEC1B, H2AC11, SERPINB13, PGAP1, TERB2, IQCF3, NECTIN3, PCDHB14, OGFOD1, PCDHB7,
H2BC4, SCNN1G, ZNF19, KRTAP5-11, PTP4A1, FRMD4A, ALPK1, PIK3C3, ALG10B, CFI, SENP8, TSPO2, MPZ, RORA, MESP2, CD1B, LINC02762, CXCL10, SLC26A11, KMO, TG, MAPRE2, RDH16, NEGR1, ANKRD66,
VAMP7, CD163L1, CEP85L, KRTAP5-7, PCDHA2, XPNPEP2, GHDC, CLRN1, MALSU1, VEPH1, ZNF780A, RUNX2, ACSM4, OR12D1, HTR3D, CTAGE15, OR52B4, FAM110A, LGALS12, ATP5PB, SMIM35, SOX4, HOMEZ, FYCO1, SKAP2,
NUDT19, MPHOSPH10, MCEE, OR9A2, HCAR2, HLA-F, IL37, AZIN2, NDUFV2, EGFL7, EPCIP, SPATA17, PLEKHG7, PARP8, RNASE2, MTMR2, MGST1, OR4S2, SYNPO2, OR2AE1, CSNK2A2IP, GPR152, ASPHD2, MMP25, OR5K3,
PCDHB16, BCHE, SLC1A3, ARHGAP28, ERC2, EBF4, VWA2, CCR6, PPAN-P2RY11, LOC124905743, ZNF366, FILIP1, SIGLEC15, KRTAP20-2, MYH16, DUSP19, ZKSCAN2, MS4A7, PRMT6, NBDY, OR2M7, BAAT, CLDN20, SETD7, ZSCAN10,
SPANXA2, POLR1B, KCNMB3, CSTA, GIMAP2, SERPINE1, ARMC3, PARP9, DUSP22, HNF1A, CASP7, OR2W1, TIRAP, IL17F, ABRAXAS1, RAB33B, TP63, RRH, OR8B4, GRIA4, GPR174, RINL, MOGAT2, PPRC1, GRPR,
LILRA6, DBF4B, S100A9, TCHHL1, S100PBP, SELENOS, OPTC, ZNF852, OR2T7, TM4SF1, DEFB115, CACNA1A, AGMO, OPCML, OR1S2, OR1G1, COPS3, SCCPDH, KIAA2012, CALHM1, RIMBP2, GJE1, OR5B17, ZNF705A, NOL6,
PRSS58, XAGE1A, PCDHA7, MRAP2, PLPP6, CLNS1A, CCNT2, SGPP2, NXT2, PDXDC1, MEF2C, RNF169, OR6C70, LUZP4, ATP6V0B, MTRFR, STEEP1, MCTP2, ASF1B, SERPINB8, SMIM30, RAB10, ASCL4, MED23, ENPP3,
FOXI1, CDK1, REXO2, BARHL2, EIF3F, IL13RA2, ABCB9, BLM, DSCAM, NUDT21, HAPLN4, ARTN, DEFB4B, OR4P4, MAN2A2, SERPINA2, NDUFA2, ARHGAP11A-SCG5, LACTBL1, HCAR3, TREML2, CUL1, MRGPRG, SIRPB1, PINX1,
IZUMO1, SNX20, CCDC149, CAPN13, ARHGAP11B, CT45A8, MT1HL1, CD207, CLN3, SLC48A1, PCDHGA4, ALKBH8, ASB5, DAO, MECP2, SCARB2, CDH15, RAB3GAP2, SEPTIN7, PLCXD1, ERICH2, SOS1, PDE4D, OR4F29, OR4F21,
OR4F16, OR1D5, CP, ZNF705B, C3AR1, LY96, ASRGL1, MTMR9, ZNF596, IL3RA, BCR, SLPI, HERC2, GPATCH2, PITRM1, SH3BGRL, GABBR1, UGT2B28, CASC3, OR51V1, POP5, PPP5C, OCSTAMP, JPT1, UGT2B10,
TMEM107, SIRPG, HERC3, NRSN2, IFNA16, GTF3C3, GPR31, MS4A14, CTAGE8, SAMD11, AHNAK, COQ8A, THYN1, ACAD8, DNAJB8, ZSCAN9, TTC29, KCNH8, NUMB, AK2, MSX1, GHRL, MRPS18C, GOT1L1, CXCL1,
DRAM2, COQ10B, SPEM3, VGLL4, CABP4, NFILZ, ZNF266, SLN, TNFSF10, IFT122, RIPOR2, OR4F15, USF3, SUCLG2, OR5V1, PIK3C2G, GPA33, XKR7, TEDDM1, BROX, CCDC83, NOX1, CPHXL, RNASE7, GRAMD2B,
RERG, ZNF397, PARP10, RASSF3, GLB1L3, ICAM3, OR10G2, STPG2, PIGB, PDCD4, KRTAP16-1, ANKRD37, PCDHA9, CNTNAP1, SPRY3, TGFBR1, CCL24, TRIP11, PNKD, GTF2I, HTRA2, MED12, TVP23C-CDRT4, SNAI2, CELA2B,
HS6ST2, CNOT6, NTMT2, FAM170A, POF1B, TAS2R43, TMPRSS4, PAPPA, NR2F1, CAPZA3, PLCZ1, ANTXR1, OR2A4, NUP155, USP53, GPR21, NANOS2, TAS2R31, SPIRE2, GRXCR2, KRTAP3-2, IGFLR1, MYO1A, ORMDL3, SFTPA2,
CAMK2B, OR51A4, TOM1L1, KCTD18, TNFAIP6, DPH2, KRT15, DCLRE1B, HERPUD2, SRP19, MEST, ZNF101, PRR23D2, PPDPFL, FAM25G, TCP11X2, GBA3, OR4N4, OR4N4C, TAS2R46, FKTN, ZBP1, COG8, UGT3A1, SEMA6C,
PTAFR, OR5P2, ZFP91, CEP164, TRIM49B, OR8K5, ARRDC4, ST3GAL3, ZFP3, BEND5, PDE4DIP, SFT2D1, VAV1, HLA-DOA, TAL2, ZNF83, VLDLR, SCYGR4, TTC36, ATP2B4, DCUN1D1, GPR42, SMIM18, GPR63, NUP107,
CYP4A22, TM2D1, MAGEB6B, FMC1-LUC7L2, OR13C9, RBPJL, UBE2U, TMEM220, KRTAP4-12, DEFB1, GPR34, TAS2R7, UBE2D2, HTR3B, ABI2, ARID3C, KRTAP4-1, KPNA2, SMTN, STX7, TMSB10, ANXA5, SPATA31A1, SPATA31A7, SPATA31A5,
SPATA31A6, GIMAP1, GIMAP1-GIMAP5, TNIP3, LGALS7B, OR5W2, GPR55, SLC18A1, OR2T5, SPINT1, ANKRD22, OR51S1, SCG3, LRRC49, PEDS1, PICALM, LOC100996750, GPHB5, MBD3L5, PCDHA8, KRTAP21-1, KRTAP29-1, CCL17, CRLF2, MBD3L2B,
KCNK2, CNOT4, TACR1, TMEM174, OR5T2, CACNA2D4, RSPO3, CCR3, ABCB1, OR5F1, HMHB1, CEP44, MINDY1, PRUNE1, OR8G5, OR56A1, LYVE1, KRTAP2-2, WDR64, ALG12, TAF11L7, TNNI3, VN1R4, FLG2, TCEAL9,
AKR1C1, ZNF451, FBF1, BRIX1, SHOX2, IFT74, TUBA8, LINC02893, PAQR3, COLEC11, KIF1C-AS1, TGFB2, SHOX, OR2T1, PARD6B, SPDYE8, PYHIN1, SRFBP1, GDF15, KRTAP4-8, BLK, PECR, TNFSF9, SLC35A3, PMF1-BGLAP,
BAG2, MPLKIP, DUSP11, METTL21C, CCL23, TTF2, GZF1, MICU1, PFKM, SERPINA9, FAM177B, APOBEC3B, SNRNP25, SELENOP, MON2, ZNF488, FASN, DDX49, RAB27B, A2M, IRAK3, GPR146, RBMXL2, SPAG11A, SCGB2A2,
ARHGAP31, TANK, ELAPOR2, MRPS21, FPR3, GOLT1B, RECQL, FPR2, SERPINB10, LYZ, YY1, OR5AP2, HEPACAM2, ZNF345, TUBG2, ARHGEF9, KRTAP13-4, TSHB, EPS8L2, LGALS9C, PRR32, EFCAB7, KRTAP3-1, OR7A5, IRAG1,
OR4K3, TM4SF5, C2CD4A, SNAP23, ZNF106, PPBP, HSD3B1, CDC37L1, SLAMF6, PRMT8, ZNF564, ANKRD44, POLR3G, TAX1BP1, APOH, XPO7, TAAR1, COMMD3-BMI1, SLC10A2, FHL5, SNRPA, RNF215, PIK3CG, AGXT2, HMGXB3,
OR10AD1, ROBO4, KRTAP9-6, COMMD3, OR51B2, MREG, OR52R1, OPN5, CNOT10, TSBP1, FPGT-TNNI3K, RTRAF, ZNF160, RNASE6, ZNF561, ALAS2, OR12D2, RAPGEF5, UBXN11, OR51I1, OR11H7, SEMA6D, GLYAT, CNTF, RABGAP1,
UBTFL1, ZNF334, SHC4, RNF43, SLC38A1, CSRP1, HNRNPCL1, LPGAT1, CTSS, OPN1MW3, OR7C1, ZNF727, ADAMTS6, LRIT2, CYGB, TDRD3, CCN4, OR4D9, MT1G, PSMD7, UGT3A2, KRT23, PCDHGC5, NDUFAB1, TAF1L,
KRTAP10-11, KRTAP6-2, DNASE2B, HDGF, TCEAL7, TUT7, ABCA13, SEMA3E, RPS5, SPINK9, GABRB3, BTN3A3, SLC25A2, GPR149, TRNT1, IL5RA, MAGED1, GSR, SCGB1A1, PCDHA4, PLG, LIX1, AGPAT1, PCDH12, CSNK1G3,
SLAMF1, PLD4, CLDN18, MTR, DEPDC1B, PIGU, TMEM212, FNDC9, ABHD16A, DNPEP, OPA3, PAGE2B, PATL2, B2M, PHKB, KRT31, ZBTB35, OR2AP1, SDR42E1, ZDHHC5, VRTN, ABCD4, MRPL37, GTF2IRD2B, CENPK,
HELQ, TRO, PDHA2, MAB21L2, LDB2, NT5E, TMT1B, VPS41, OR4C6, CLEC12A, TMC1, RCAN1, GFRA2, IL27, RGL4, MMP27, CRYZL1, GABRP, APOBEC3G, RNF150, NQO2, UGT1A6, CD226, GNB3, EIF3CL,
RXFP1, MUL1, HTR1A, TIGAR, TGFA, AUP1, UTP3, BRSK1, STRADB, SORBS2, TMEM94, TAAR5, OR8H2, SLC25A53, SLC13A1, SERPINE3, MLPH, KRTAP11-1, SF3B5, KCNK1, LY6G6F, MYPN, PILRB, GRWD1, DMAP1,
AMBN, TEX12, SLC26A7, SMR3A, CNPY2, LRRC53, NKTR, DHX29, ANKRD20A1, B3GNT5, ASAH2, F2RL2, MRPL30, CRYBA1, THOC3, ING1, SF3B4, TSPAN18, FGFBP2, DGKH, RPS6, FXYD6-FXYD2, OR52K1, KRT39, PRKAG3,
HRCT1, DNAJC13, FOLH1, PPIAL4E, YIPF6, LRRK2, DCTN2, TOMM40, MUSK, SFI1, TRIM49C, WDR41, KRTAP4-11, ANAPC16, TGIF2LY, TGIF2LX, FOXD4L1, H3C13, SLC7A8, BLVRA, ARL6, NCAPG, S100A8, MARK1, BOLA1,
H2AC21, BTBD10, OR52I1, NEDD9, OR2L13, ERAP2, ITGB6, UCK2, TMCO1, OR1D2, CELF2, HAO1, ANKK1, KRTAP22-1, MIER1, DNAI4, LIN52, ALPP, LRRC2, KRTAP26-1, PGPEP1L, EFCAB13, OTOL1, OR2T27, HMBOX1,
INTS9, TXLNB, TOX4, SYK, ABHD16B, CPAMD8, CFAP300, PRAMEF8, CHL1, NCF4, DHRS7C, LHFPL1, AGAP6, MVP, PHF14, CAMK2A, MUC20, IL26, SLC8A2, ZNF521, MYLK3, MARVELD1, CHRM5, CORO7-PAM16, LSM6,
MNS1, DNAJB11, DGKB, COL5A2, EIPR1, CCR5, TRMT2B, RFWD3, OR6C76, PRRT1, SSU72, LZTS1, CDKN2AIP, ANKRD45, REEP3, CLCA1, SART3, BHMT, NECAP1, GSN, FERMT2, KRTAP3-3, CSRNP3, SCYGR6, ETS1,
PCDHA11, CD52, CD69, VWA7, SYT9, GKN1, SLTM, ADORA1, KLK10, ZNF396, OR4K1, FAM90A17, FAM90A16, FAM90A9, FAM90A8, FAM90A18, BDH2, TAF7, OR13C2, PNLIPRP3, ANO7, TRIP4, PCLAF, NME7, BLZF1,
MSRB2, GPSM2, OR10A6, KCNAB2, KRTAP5-1, VSTM2B, ZWILCH, SLC16A12, OR10S1, ARL2, FAM90A15, FAM90A20, FAM90A5, FAM90A13, FAM90A14, PCDHB2, POLR2K, BHMT2, RAET1L, RSL24D1, HAS2, SCYGR10, PAPLN, VSIG10L, VIPR1,
NFKBID, FAM90A3, ATP2A1, IRX5, PI3, AGAP2, LEMD3, CHCHD2, TM6SF1, DEFB132, NADSYN1, PRKD2, GNAT3, NEK7, ZCCHC18, EPCAM, TRAK2, MBTPS2, DEFB105A, CKMT2, MS4A6E, TRAPPC3L, FANCL, NAA15, PHOX2A,
LCN9, RHD, ZNF763, NIT2, LCE1E, HRNR, NEK2, DENR, GLMP, TRAM1L1, KRTAP5-10, CST7, TCEAL6, OR4K17, SYNPR, CHI3L2, ERCC5, GARNL3, FBXL15, PPIAL4C, DEFB112, FBXO47, GRINA, OR6M1, USF1,
GOSR1, TMEM109, PTH2R, CLEC10A, HYAL2, OPN1LW, WFDC11, POLR1A, AHR, CFC1, DGKZ, PIGBOS1, OR1E2, GPR151, LRP12, VIM, CNTN2, TAS2R10, SLC25A35, DNAAF3, SELENOM, OR4C12, PRL, CYP8B1, PSMA7,
OR7A17, HMGCS2, PRPS2, MMP7, ZXDA, CIB3, CRISP1, PLGLB2, ZNF365, KRTAP10-1, KIR2DL4, SPINT2, RASSF9, CYP7A1, TRPC6, CD3E, COLEC12, IFNA1, SMIM13, SPRR2F, REG1B, ANKS4B, STAB2, TSC22D2, RPLP0,
GALP, KLHL10, ZNF140, RAB43, ZNF225, RNF6, NMUR2, CENPS-CORT, TELO2, TMEM61, SETD6, TAS2R50, KLHDC1, WDR3, KCNRG, RPL15, RCOR3, HLA-DPA1, ZNF579, SUN5, GAS2, GOLGA1, RPE, LPXN, NEBL,
ADAMTS3, PDE8A, EXO5, ALDH3A2, AIF1, ARMCX5, SCIN, SYT1, ZNF674, FKBP1C, ENPP7, AKR1B10, PCNX4, DIO2, BEX4, OR5I1, XDH, EVA1A, RRP7A, LEPROT, TXLNG, NME1-NME2, RBP7, RCSD1, ZNF706,
OTUD6A, TXNDC12, OR7G1, TRIM64, APOBEC3A_B, CNOT2, ABHD5, KBTBD2, PLEKHA6, KCNE2, SESN2, KRTAP5-4, AKNA, SMIM17, PLEKHS1, FMO4, PAGE2, RPS21, GALNTL6, BRS3, DUSP28, PIAS2, SEC22A, MYO1H, FUCA2,
ASB4, NSG1, ANKRD40CL, SPRR1B, SMNDC1, KCNJ6, LAYN, FSIP2, XRCC1, SPATA16, HSPA12B, AGXT, OSGEPL1, GALNT15, NPPC, OR5D3, ENG, ARL5C, POLN, HAUS3, NT5M, TTBK1, OR5H1, BICDL1, NPIPB13,
TMEM91, OR2T2, CD160, ZNF672, GSPT2, ANG, FDXACB1, E2F6, EMC1, IFNA8, PCDH10, IL9, MAGEB17, MAGEA11, RPA3, UFL1, PLCXD2, CTSL, PCDHA6, DDX18, POLR2B, TTC19, ZSWIM7, SCN3A, ZFHX3,
PCMTD2, SLIT2, RBM33-DT, KRTAP4-4, CPLX4, EPG5, NPY4R2, XKR3, ACOT2, C1S, TARM1, RPL41, TIMM17A, MIER3, GPR15, AUH, CYTIP, PLPPR4, MOGAT3, OR4C5, KHNYN, SASH1, IFIT2, NSMCE3, SLC39A1,
OR7D2, RHOT1, ZNF836, KRTAP10-5, USH2A, SF3B2, RHNO1, OR11L1, OR2A14, FAM240A, BLOC1S6, GPRIN1, PRR15, SH3BGRL2, OR1N2, NUTM2F, CCDC171, MRAS, LRCH2, SARNP, ORMDL2, PXDNL, ZNF774, ZYG11B, KIF24,
ABCC9, CCDC88B, CSP2, TRMT9B, CHORDC1, CCDC159, TAS2R42, MRPL47, NDUFB5, TAC3, HIVEP2, RUNDC3B, CDPF1, ZNF445, HLA-DRB1, BCL2A1, KRTAP21-3, GNAO1, MBD4, CCDC51, IL33R, IL18R1, RNASE12, RNF144A, MGST3,
ZRANB2, RPS4X, OR8K3, UBALD2, KRTAP13-3, HMSD, OOSP2, OR4C46, ZNF30, DDI2, USP30, RPTOR, PKM, GNG11, ANKRD55, GOSR2, MRPL24, AGGF1, BBIP1, RXFP4, KTI12, PTPN9, ZP2, PUS7L, TAAR6,
CCDC182, FBRSL1, FGF1, ALG1L2, BTN3A1, SLC22A15, PCDHGB2, SERPINI2, THAP10, POLR3K, DCAF4L2, OR5J2, LRP3, IGSF6, FIP1L1, TMPRSS5, LILRB4, CD70, POLK, COMMD8, ENDOU, OR51F1, MINDY4B, F9, HSD17B8,
SPRR2A, CSF3R, P2RY8, TBCK, GLYATL3, SIRAL2, VRK1, APOBR, RPS17, ZNF660, BMP4, EREG, TAF2, LMNTD1, CORO1B, APOBEC3C, PFKFB2, S100A10, CD83, OR52A1, VCY1B, CPAP, GCA, DEFB4A, ABCG2,
PIGV, PSME1, LRRCC1, KLRC2, OXLD1, CCDC137, SMIM10L2B, L1TD1, CT45A7, FBXL22, MNDA, ARHGDIB, CLEC18C, TEX53, SMIM31, TMC8, TSPAN8, PPOX, HTR3E, SDE2, LRP10, CHMP1B, PAFAH1B2, FMO3, FSBP,
STK24, ZNF737, RTCA, COL6A3, MOV10L1, ZWINT, FCRL5, PARS2, UGT2B7, BNIP2, CNBD1, SUN3, SMC4, GATM, AFG2B, HNRNPCL3, GLRX3, TNFSF14, DUXB, VTA1, H2BC12L, PPP1R2, TEKT1, ATP6V1G3, ASIC2,
POLR2J3, CYP4B1, PERP, RPTN, HMGCR, C1QBP, IL9R, CRTAM, LMO7, XPC, RAB9B, KRTAP27-1, FGF20, OR13F1, GYS2, PDE4C, HTR4, CCDC127, OR10D3, CCL5, SLFN12, USP26, ZNF679, LPIN3, OR6K3,
DOCK2, DERL3, DYSF, CYP4Z1, ICOS, DIAPH1, FCN1, METTL17, CPEB4, KCNK15, TCP1, TUBGCP5, PSG6, KRTAP5-2, HIF1AN, CSE1L, SPACA3, NPIPB6, EPGN, FGFBP1, IQCF2, TMEM161B, S100A7, CD99, KLRB1,
KRT8, CST9L, TRAF5, ERLN, TENT2, UQCRC2, NCOA4, APOF, CMTM7, TRIM11, KATNB1, RPL13A, ARMCX4, FANCC, IFNA7, P2RX3, ZNF676, MYH3, ATP13A1, OR52B2, LIPT2-AS1, SULT1C3, PRKAR2B, DNAJC12, TINAG,
ATP2C1, PCDHB10, OR6A2, ZNF407, DAZAP2, ZNF483, SCN2A, CEPT1, AREG, FBRS, PYURF, PIGY, UBE2H, KLF17, RBM25, SNX12, PCSK9, APOBEC3D, GLYR1, GDF3, GSTT2B, CKS1B, LTN1, ZNF559-ZNF177, GPC6,
SLC39A9, ADAT1, CRYBB3, MAN2A1, TOMM20L, OR51B4, PLAC8, MAP3K13, EXOC3L1, EXOC1, B3GNT6, SURF1, SURF2, CLDN23, ISL1, FEN1, P2RY2, OR2J3, SMOX, RFPL4AL1, RFPL4A, DPEP2, RCC2, PDSS2, SLC2A12,
XCL1, TBATA, EBF1, CST11, POLA2, ITGB4, PDAP1, NEK4, PRPF18, ZNF582, GDPD4, TET2, CCDC80, FAM90A23, POTEF, ACSL4, GXYLT1, PTK2, TMEM35B, ULK1, UFD1, CAPN11, SLC6A11, WWOX, ITGA2B,
AFF3, GAR1, BIRC6, TMEM168, ZNF550, ECSIT, INHBE, CD200R1L, CREB3L2, ADPGK, RPL27, TMEM123, SH2D3C, RMDN2, GSTA4, WBP1L, MEOX1, CDC42SE2, ALDH6A1, NCKAP1L, WAS, PLPPR1, TARS1, CERS3, MARK2,
CARD6, CCDC88C, VAPB, TMEM202, VPS13A, SLC9A7, DRC8, SPDYA, ATOSA, PEG10, ATOH7, DNAH6, TSNARE1, FCGR3B, LCE3B, MAGEB5, FBXW10B, ZNF3, HS3ST4, SAMD13, CRY2, LARP1B, OR10A3, CD109, IL18RAP,
DYTN, CCDC120, OR13C5, ALDH1L1, FAM186A, KCNC3, CD1C, OR5H2, WASH8P, SLC23A1, DHX8, OR2L3, BRINP3, ANKRD42, SPATA21, TMED7, HNRNPAB, GTF2E1, TRIM5, OR56A3, BIN3, HPGDS, LRRC66, ETF1, IGFL3,
MRM1, RSPH4A, PTPRC, APOBEC3F, PLAC1, PCDHGB1, GNL3, RGS1, LCK, WHAMM, AHSP, SCG2, S100A14, MBD3L2, ACTG2, PKN1, TIGD1, EIF4E2, MRPL1, ISG20L2, A1BG, BDKRB1, SMCO3, RFXAP, LINC02560,
SEMA4A, COX17, PTRH1, CLEC19A, SEMA3F, H4C7, FBXL18, CA1, FAM110D, SPAST, PKMYT1, ANGPTL7, SRGAP2, PIP5K1B, ARPP19, UTF1, ZNF99, NECTIN4, OTUD1, IFNA13, PCDHA3, SLX4IP, TRIM39, AGBL2, RUMY4,
FOXD4L3, ZKSCAN5, PTPDC1, PPIB, ZDHHC7, ICE1, PKD2L2, MEI4, CLTC, NPEPPS, SLC51A, ZDHHC19, MMP14, MTNAP1, TXNDC2, ACTR2, ZNF85, BRMS1L, USP7, IGSF1, CHIA, PMS2, AIMP2, GIMAP8, UFM1,
TBC1D19, SET, ECRG4, ZNF747, ZC3H15, EDARADD, PNLDC1, MTREX, B3GLCT, CENPVL1, GARIN4, TTLL6, SMIM7, ZNF559, SYNDIG1L, LALBA, GRM3, PCDHA13, LINC02610, MLST8, APPBP2, CASQ2, CARD18, GSTA3, SNRPG,
COL21A1, SRR, DNAJB5, TAS2R38, MOB2, MAGEB1, MTFMT, SACK1A, SNX31, SH3RF2, SLAIN2, CFAP221, CHCHD3, LRRC4C, MOSPD3, OR6X1, GRK6, UBE2Z, PLA1A, AP2M1, MICOS10, DECR1, PODXL, TMEM52, PLEKHG1,
FOXG1, FMNL2, RTP2, ZNF14, ERVFRD-1, MAGEA3, PALD1, VDAC2, MAB21L1, LGALS3, LCE3E, ZNF883, FBXO43, KCNA10, REG4, KRTAP23-1, OR6S1, TENM3, WRAP53, BANP, UAP1L1, CTSO, CALCR, GGA2, SHROOM3,
HSD17B11, RPS6KA4, RNF5, EPDR1, SLC27A5, FCRL1, FICD, FMNL3, DAD1, STRIT1, CCDC179, FUT6, KLHL34, ZNF221, CDK16, SH2D1A, SNAPC3, PECAM1, LIX1L, SLC35D4, SPAG6, PLA2G4A, PAPOLA, RELL1, CR1,
ARHGAP4, CARMIL1, GNRHR, BCAS1, ZNF682, BPIFC, LCE4A, BEST3, TEX19, ARL16, HGS, TMEM176B, CCDC81, ZNF480, IFNL3, KRTAP10-6, TACC1, SEMA4C, H3-7, HLA-A, GCC2, SPATA31A3, DEUP1, OR2T10, ZNF189,
TBCA, CYP3A43, ZC3H11B, PRR9, TTC14, MILR1, OR4F6, BLOC1S5, DEFB128, LYPD4, CKLF, TK2, SNORC, OR6T1, TAF1D, MED17, OR2J1, SERPINB11, FLACC1, OPN3, GABRG2, PLCB1, SLC61A1, MRNIP, TIGIT,
RAPGEFL1, CEP128, HLA-DRB3, PTTG2, ITPR3, SEMG2, CCDC50, NINJ2, TMPRSS11B, RAD51AP1, CCL8, GDAP1, WDR5B, POLR1D, PCP4L1, DNM3, FAM135A, CACNA1C, FNDC3A, PIRT, CA5A, CHAMP1, CAPN12, KIR3DL2, DET1,
GPRASP1, ANKRD49, MRE11, GMNN, GSX1, RAP1A, LYZL1, DDX39B, MYL12A, SLITRK6, AHRR, RUFY1, SRSF5, DHCR7, L3MBTL4, UNC13B, KXD1, MED21, TMEM121, EXD2, TDRD15, RGSL1, COPS8, GAP43, ATP8A2,
IFI6, DHDDS, OSTC, GRK3, SDR16C5, PCGF6, RPL36AL, DMRTC1B, SLC34A1, SLC16A3, ARHGAP32, CDYL, UBA6, CCNY, KRTAP25-1, TNKS, FAM43A, ARHGAP5, RAI14, MINDY4, XNDC1N, IRAK4, ACVR2A, SCAND1, GLRA1,
ATP9B, GCLC, RPIA, EIF2AK3, TEKTL1, LCE7A, OR6B2, CCR5AS, IP6K1, NCEH1, IFNA17, MTRF1, EPX, ATAT1, HIGD1C, LSMEM1, YKT6, ABI3BP, MLANA, PDE7B, ZNF22, OR5B2, CDHR1, ARMCX1, ARMC8,
FCGR2B, APEX1, OSGEP, OR2L2, OR52H1, SLC37A3, DUSP29, ANTXRL, GPD2, PTPN12, ACACB, RHEX, COPE, EYA1, SLC30A4, TFIP11, SPATA2, OR4M2B, OR2H1, OR11A1, ZNF69, GPX1, FNDC7, ZNF700, TNFSF15,
SLC25A19, ARHGEF6, ZBTB1, ZNF609, AMY1B, SEPTIN14, UPK2, PTRH2, ZNF286A, HSPB7, ZDHHC6, TMBIM6, OR9H1, SND1, RNPEP, HNRNPUL1, BAG4, SLC22A4, IFNA14, CYSLTR2, TSHZ3, MMP8, RNASE9, ACADS, PMEPA1,
DGCR6L, ATP13A4, SNX2, SNU13, ADAMTS14, SLC22A1, FXYD1, ADRA1B, STARD6, CD44, ZNF800, SDF2, PRKG1, CC2D1B, CLEC3A, TGM3, SLC25A17, COL13A1, EIF2A, SLCO4A1, OPTN, AXDND1, CHTOP, HOOK3, CFAP61,
NME9, OR11H1, OR11H12, TMEM186, GEMIN4, FOLR2, CPSF6, TPO, PARP14, DNAJC5B, SPINK6, ZNF90, TEX101, MPP2, GIGYF2, PARK7, VHLL, SAXO1, RRAGA, NAGK, FAM163A, SPATA12, CLTCL1, ARID5B, ECSCR,
RLBP1, GPC3, ADAMTS13, FGF16, LILRB1, SLCO1B1, NEK1, RAB27A, TPM4, TRIM3, KRTAP19-3, TAGAP, ZNF816-ZNF321P, PLCE1, TRMT44, SPATA31G1, TBC1D3I, NIM1K, MRGPRX2, MYZAP, ZNF213, BORA, MZT1, OR56A5, RYBP,
MCCD1, ST8SIA1, PTPRF, SLC30A9, TDRD7, LIG4, ZNF143, KLHL18, SPANXN1, DUSP12, HIP1R, CC2D2B, DRICH1, RPS6KC1, OR13C8, CATSPERE, PDCD2, SCD5, CAMK1D, KRTAP4-9, HOXB8, GOLGA6L7, AMBRA1, OOSP4B, MYH15,
GATA4, SCG5, RORC, ECT2, KBTBD11, HLA-DQB2, DEFB119, EHF, ADAM2, PDGFD, DYRK3, GTPBP8, KRTAP9-2, ZSCAN30, DIRAS2, TRIM44, DCTN3, RASSF8, CYP2E1, PIK3R3, NLRP4, MS4A4A, SPDYE16, ACP4, SLC25A31,
PDHX, FAM47B, SCGB1D4, MAGEF1, PCDH17, SPOUT1, MYOM1, NR1D2, GAL3ST4, IL17RA, NOTO, TM7SF3, XRN1, ATP5ME, DACH1, ADGRB3, CD81, DNAH5, FGF14, SBSPON, FETUB, TBC1D31, GP2, POC1B-GALNT4, RARS2,
ORC3, PRKCSH, RFTN2, ZBBX, ZNF835, IFIT3, KRTAP12-2, PTCD3, MSH2, RNASE11, GBP7, NOD2, IFT54, ZNF689, FAM209B, MAGEB3, CCDC15, RBM43, HACL2, CELSR2, PTHLH, VN1R1, SCAMP4, H2BW2, IL36R,
EHBP1, NKIRAS2, SEC16B, SNRPD2, QPCTL, PALLD, UBAC1, FAM221A, SLURP2, SLC35E3, ADAM10, FAM174B, PPP4R3B, PMEL, NEDD4, MAGEH1, MBIP, ROS1, ACOT9, GTSF1, POSTN, TNFAIP8, NUP54, GJC3, ARRDC2,
CNTRL, SPPL2A, TRIM15, RNF141, DCAF12, ICE2, ADRA2B, PEMT, TENT4B, CPT2, ADGRL2, H3-3B, CDK5R2, ZNF654, TM4SF18, GDAP2, TCP11L2, IFNW1, C1QTNF3, ATP10B, SH3D19, MGME1, CATSPERB, VPS52, RPS18,
HNRNPA0, EN1, SERPINB6, FBXO48, SHC1, UCN2, UBN1, USPL1, FANCF, LACTB, OR10G6, SLCO1B3-SLCO1B7, EPHB1, FGL2, NLRP10, NPPA, DUS4L, RNF212B, PBLD, H1-7, SHISA5, PPWD1, PTPN7, ADSS2, ZNF699,
CHMP4B, TTC5, TUBA4A, KCNJ1, USP20, LPO, TCEAL8, GPRC5D, TBR1, DUSP18, LMOD1, RBBP6, HDDC3, IDNK, CETN1, FAM47C, OR2D2, FNDC3B, AP5Z1, ENTHD1, SCRN3, CIRSR, CXCL5, CHIC2, OR7G3,
SGK3, RNF11, FAM13B, PLD3, TNXB, SLC39A2, DEFB105B, CNEP1R1, RASGRP3, PPM1D, LANCL2, TMT1A, GCGR, ZNF626, CC2D2A, GRAMD1A, CABP1, DGAT2L6, SLC16A4, CD163, RNLS, MRTO4, SNX11, ATP6V0A1, SVOPL,
TCF23, RASIP1, GBP2, DNAAF4, TMPRSS3, PLCD4, HIPK1, P2RY13, SUCNR1, HSD17B3, NMI, ELMO2, PEX26, NBPF6, SIAH1, TUBB, REXO5, SULF1, LDAF1, OR52N5, SETD1A, COPS5, SPA17, AP1AR, SLC35G2,
IFNB1, LRRC55, SSX5, BMP2, RD3, TXNDC8, NLRP13, STK40, EBAG9, IL36RN, SLF1, CBY3, SLC41A3, EHD1, HAL, EVI5, POM121L12, APOM, MLKL, CALCRL, DPEP2NB, NOA1, HPRT1, APOL4, BUB1,
BSPRY, CD2BP2, INKA2, OR4X1, RBCK1, TAF13, TAFA3, CYTL1, CYP2C18, CBLL1, SLC2A14, TRIM13, KRTAP7-1, OAZ3, ALKBH1, SLIRP, MUC22, TMCO2, TMEM182, SLC67A2, ARL10, SLC35G1, RBL1, CDC14C, RASSF4,
IL33, CLN5, MC2R, MAK16, FAM53A, EIF4A2, BCL2L11, RPS6KA2, CDK7, MIX23, TMED6, DLGAP5, PFN2, RAB38, CCDC141, DCAF17, AMIGO1, PGA4, PGA5, FUT8, SMIM33, HMGCL, STRC, HPDL, FAM162A,
AAK1, NKX2-2, OR13H1, TRIOBP, OR5B3, OR52E4, LHFPL3, CNTN6, MARCHF4, TSLP, ZNF595, KCNV1, CD200, ADGRA2, OR1A1, TAS2R41, CSF2RA, ST3GAL2, TOP3B, LNX1, UTS2, ZNF510, LDHA, MOCOS, ZSCAN5C,
EPRS1, DNAJC5, CTXN3, ARMCX5-GPRASP2, SNX6, MAGED2, BMS1, VEGFD, SLC7A3, LDHD, SLC1A7, CCDC148, RAB3GAP1, SLC35F2, RAB39A, CRELD2, XKR9, ABCB11, TIPARP, MRTFB, PTPN2, LYRM1, GBP4, MAGED4, CNRIP1,
RIMS1, MS4A18, GPNMB, SEMA3A, HLA-DMB, AGPS, MDFIC2, OR8B8, ITGB5, CCDC34, ACTR3, IFI16, INCA1, UQCRHL, SPANXB1, DNALI1, MT1B, PPP1CB, ZNF317, ADGRL4, CDSN, GLTP, CMC2, HDHD5, RETNLB,
INSL4, RERE, C1GALT1C1, KLF7, APOL5, CDKN1B, ZNF502, KRTAP4-6, POU2AF2, DYRK1A, ASB17, PGPEP1, FBN2, UNC93A, SNX9, CD177, TAF11L6, TAF11L3, TAF11L4, ATL1, ADAP2, ZNF562, CYP27A1, KRTAP4-5, CCDC85A,
KALRN, SP8, KHDC3L, UGT8, CIROZ, FFAR3, SLC35F4, ZNHIT1, KCTD17, ITCH, KRTAP6-1, TEX47, PIGG, ZNF721, PCDHA5, ARFIP1, ZNF837, OXR1, SMAD7, PCDHGB7, SPRR4, FASTKD5, WFDC5, ZNF490, MYO3A

Link: https://jaspar.elixir.no/matrix/MA1953.2
